Organism: Homo sapiens
Source: ChEA3 tissue library, colon
Content: genes co-expressed with the factor in samples of this tissue

Co-expressed genes (300):
LARP4B, SON, SPEN, QSER1, TNRC6A, PUM2, TASOR2, SETD5, ATXN1L, MED13L, KDM3B, ZKSCAN8, EIF3A, ZFP91, DDX42, MYSM1, WAC, ZCCHC14, LATS1, USP7, DCAF1, ANKRD11, ANKRD17, UBE2K, NUP153,
TAS2R6P, UBP1, OTUD4, TET3, ZNF609, FBXO11, ANKRD40, YLPM1, RPRD1A, CNOT6, SOS1, ZC3H11A, AHCTF1, RFX7, MBTD1, GABPA, ZMYM4, HNRNPU, DDX5, MTX3, CNOT1, SNRNP200, PNN, RBM26, TLK2,
PRRC2C, FUBP1, PPTC7, MDC1, PRPF8, ADNP, TSSK4, PRDM4, KMT2A, REV1, NFAT5, PRP4K, RAD21, CEP95, AP1G1, LUC7L2, RC3H2, CTD-2010I16.1, ICE1, TRIP12, SETD2, OTUD3, SP1, INO80, NSD3,
ATP2A2, PTPN11, SYNCRIP, CDK12, USP12, KIAA0753, MED13, DDX46, SRRM2, OR51B4, BCLAF1, GTF3C4, DCAF7, BRAF, RBM25, SIN3A, DDI2, RNMT, RP11-21I4.3, RBM12, LRRC39, EP400, MAML1, ANKRD61, HMGXB4,
TUBGCP3, PPP3R1, TRIM33, SCAF8, NPEPPS, CLTC, CAPRIN1, CREBBP, MKI67, NIPA1, ZNF318, MLLT10, ATXN7, AGO2, GSPT1, HNRNPA3, HNRNPDL, KAT6A, ZBED4, RAD23B, CSNK2A2, RP11-17P16.2, PAPOLA, CELF1, KMT2D,
SFPQ, CSPP1, PPP2R2A, TRRAP, SERBP1, CTBP2, PPP2R5E, HUWE1, SFSWAP, RANP4, AC069282.6, USP24, ZNF664, PDS5A, ZNF24, FNBP4, FAM168B, BPTF, SRRM1, PABPC1, GOLGA8K, KPNB1, STRN, NIPBL, VEZF1,
AC004383.3, NSD2, TOP1, ZC3H13, TXNRD3, SLC38A1, HNRNPH1, RBBP6, CSNK2A1, SMG7, CUL3, UHMK1, TP53BP1, YWHAZ, EZR, FUBP3, ZNF317, TP53BP2, ZNF202, CTCF, USP32, RP11-537E18.1, GTF3C1, CCDC93, SENP6,
IPO8, LRIT3, SMARCC1, DIDO1, KPNA3, ASXL2, ATAD1, CBX5, MED14, B4GALT5, PRDM10, TECTA, DHX9, GPATCH8, HSPA8P15, HELZ, HSP90AB1, CHD1, EBAG9P1, CCNJ, WDR82, AKAP12, PSME4, SEC24B, FRAS1,
SLTM, RP11-281P11.1, MAPK6, UBR5, ATE1, ARID2, ATMIN, PIKFYVE, UBE2D3, UBN2, EIF5, RAB11FIP2, GCNT1P1, TENT4A, NR2C2, FAR1, RNF111, NCOA6, BRWD3, WDR26, TNKS, UBR4, AKAP11, NSD1, SHLD2,
PPRC1, UBQLN1, YTHDC2, TAF5, PPIL4, UBE2G1, HIPK1, CDR2, SCAF11, HNRNPF, SMC5, HS6ST2, AC068134.10, JMJD1C, EP300, TNIK, BP-2171C21.6, MTOR, AGFG1, ASH1L, NALF2, EFR3A, RBAK, TRHR, RRH,
DRC2, LSM12P1, GXYLT1, SRSF6, ARPP19, NUFIP2, NAA15, ZNF142, SRCAP, LARP4, TYW3, SRSF4, RP3-408N23.4, LARP1, HNRNPD, RAD50, FXR1, PRRC2B, STK35, GSK3B, RP11-410L14.1, UBE3A, MARCHF7, KLHL18, RIMOC1,
SPIN1, EPC2, U2SURP, EREG, E2F3, NAT10, MAP3K2, NAA25, OSBP, NRDC, GPR75, PAFAH1B1, ERRFI1, PUM1, HEATR6, FAM24A, ABHD10, NAF1, SLC25A32, TJP1, BPNT2, FMR1, RP11-667M19.9, DSTNP1, BTAF1

Transcription factor: FOXJ3 (forkhead box J3)
